neutrophils
Homo sapiens, Harmonizome dataset GeneRIF Biological Term Annotations

Set type: biological term
Association: gene-biological term associations from literature-supported statements describing functions of genes
Measurement: association by literature curation

Genes (448):
ACKR1 ADAM17 ADAM8 ADAMTS13 ADCYAP1 ADIPOQ ADORA2A ADORA3 AGER AGT AHCY AKT1 AKT2 ALOX5 AMBP ANGPT1 ANGPT2 ANXA1 ANXA5 APAF1 APCS APOA1 APOA2 APOE AREG
ARG1 AZU1 BAK1 BAX BCAP31 BCL2A1 BCL2L1 BCL2L11 BDKRB1 BDKRB2 BIRC3 BIRC5 BSG BST1 BTK C5AR1 C5AR2 CALR CAMP CAPNS1 CASP1 CASP3 CCL11 CCL18 CCL2
CCL23 CCL24 CCL3 CCL4 CCL5 CCR1 CCR2 CCR3 CCR5 CCRL2 CD163 CD177 CD209 CD274 CD276 CD300A CD36 CD38 CD4 CD40 CD40LG CD46 CD55 CD59 CD63
CD69 CD80 CD86 CD99 CDC42 CDH5 CDK5 CDK5R1 CEACAM1 CEACAM3 CEACAM6 CEACAM8 CEBPB CEBPE CFH CFHR1 CFTR CHGA CHGB CHUK CLEC4A CLEC4E CLEC7A CLOCK CNR2
CORO1A CR1 CREB1 CRISP3 CRP CSF1 CSF2 CSF2RB CSF3 CTNNB1 CTSG CXCL1 CXCL10 CXCL2 CXCL5 CXCL8 CXCR1 CXCR2 CXCR3 CXCR4 CYBA CYBB CYSLTR2 DEFA1 DEFA3
DEFB1 DEFB103B DEFB4A DEK DMD DOCK2 DPP4 EDN1 EDNRA EGF EGR1 ELANE ENTPD1 F2RL1 F3 F8 FAS FASLG FCAR FCER1A FCGR1A FCGR2A FCGR2B FCGR3A FCGR3B
FLOT1 FLOT2 FN1 FOLR1 FOXO1 FOXO3 FOXO4 FPR1 FPR2 FPR3 G6PC3 GLI1 GLS GNAQ GNE GPLD1 GPR15 GPR55 GRK2 GRK5 GSK3A GSK3B GSR HCAR2 HCAR3
HDC HEBP1 HGF HMGB1 HMOX1 HRH4 HSPA1A HVCN1 ICAM1 ICAM3 ID2 IFN1@ IFNB1 IFNG IFRD1 IL10 IL10RA IL12A IL12B IL13 IL15 IL17A IL17F IL18 IL1B
IL1R1 IL1R2 IL1RN IL22 IL27 IL3 IL33 IL6 IL6R IL9 IL9R INPP5D ITGA2 ITGA2B ITGA4 ITGAD ITGAL ITGAM ITGAV ITGB1 ITGB2 ITGB3 JAGN1 JAK2 JMJD7-PLA2G4B
JUN KLK1 LAMA5 LAMB3 LBR LCN2 LECT2 LEP LEPR LGALS1 LGALS2 LGALS3 LGALS4 LGALS8 LMNB1 LPCAT3 LTB4R LTB4R2 LTF LYN MAFB MAP2K6 MAP3K7 MAP4K1 MAPK1
MAPK14 MAPK3 MAPK8 MAPK9 MASP1 MBOAT7 MCL1 MDK MIF MIR451A MMP1 MMP12 MMP2 MMP21 MMP25 MMP3 MMP8 MMP9 MPO MSRB1 MT-CYB MX1 MYD88 MYH9 MYLK
NAMPT NCF1 NCF1C NCF4 NCKAP1L NCS1 NEDD9 NEWENTRY NFATC1 NFE2L2 NFKB1 NFKBIA NLRP3 NOD1 NOD2 NOS2 NOX1 NOX5 NR2C2 NR3C1 OLFM4 ORAI1 OSCAR OSM OXER1
P2RY2 PANX1 PCNA PDCD1 PDE7A PECAM1 PF4 PGLYRP1 PI3 PIGR PIK3CA PIK3CD PIK3CG PIK3R6 PLA2G10 PLA2G1B PLA2G2A PLA2G4A PLA2G5 PLA2G6 PLAUR PLCB2 PLCB3 PLSCR1 PNOC
PPM1D PPP2CA PPP3CA PPP3CB PREX1 PRG2 PRKCA PRKCB PRKCD PRKCZ PRKD1 PRTN3 PSEN1 PTGDR2 PTGES PTGS1 PTGS2 PTK2B PTPN6 PTX3 PXN PYCARD RAB27A RAB5A RAC2
RAP1A RAP2A RAPGEF3 RASGRP1 RASGRP4 RELA RETN RHOG RHOH RNASE3 RORC RPS19 RTN4 S100A8 S100A9 SCGB1A1 SDC1 SELE SELL SELP SELPLG SERPINA1 SFRP2 SFTPA1 SFTPD
SGMS1 SIGIRR SIGLEC5 SIGLEC8 SIGLEC9 SIRPA SLC11A1 SLC2A1 SLC2A3 SLC2A4 SLIT2 SLPI SNAP23 SOCS1 SOCS2 SOCS3 SP1 SPHK1 SPP1 SRC SRSF9 SSB STAT3 STEAP4 STIM1
STIM2 STX11 STX7 STXBP2 STXBP3 SYK SYT2 TALDO1 TEC TEK TERT TGFB1 THBS1 THY1 TLR1 TLR2 TLR3 TLR4 TLR5 TLR9 TNF TNFAIP6 TNFRSF10B TNFSF10 TNFSF11
TNFSF13 TNFSF13B TNNT1 TNNT2 TPMT TREM1 TRPM2 TXN TYROBP UMOD UNC13D UTRN VAMP2 VAT1 VCAM1 VEGFA VIM VNN2 VWF XIAP XPO1 XRCC5 XRCC6
